Transcription factor: TIGD1 (tigger transposable element derived 1)
Species: Homo sapiens
Database: ChEA3 tissue library, upper GI
Content: genes co-expressed with the factor in samples of this tissue

Co-expressed genes (300):
FNIP2, AP004289.2, B4GALNT2, AC003989.4, SOX5, NBEAL1, ZNF815P, CTD-2566J3.2, RP4-597J3.1, RP11-1070B7.3, SNRPGP18, TMEM14EP, KMT2C, AP000705.8, RP11-474L11.5, RP11-430C7.2, JADE1, TAS2R31, RP1-37M3.8, MTND1P22, RP11-225N10.3, ZNF670-ZNF695, FRG1EP, EDDM3CP, AP000769.1,
MACF1, VPS13C, CTB-78O21.1, SMG1, SSXP10, AC006994.1, PLCG2, NKAIN3, USP34, ITGA11, RP11-673D15.9, IFNK, TAS2R20, DST, GRM4, RP11-201O14.2, RP11-631M6.3, RP11-536C10.3, TAS2R19, ZBTB37, AC019070.1, BTNL2, SETD4, FMO5, TAS2R3,
GEMIN8, VPS13B, DOCK7, SNRPCP4, SMG1P3, SMCHD1, RP11-445J14.1, TAS2R43, SYTL2, SMG1P1, ATXN3, FAT3, PIGFP2, RP4-814D15.1, RP11-311B14.1, RP11-629O1.3, SULT1C3, PUS7L, PTTG1P1, SYNE2, CTD-2381F24.1, COG8, SLC41A2, HMGN1P12, PPEF2,
AC096921.2, NANOGP5, ATM, BMP2KL, PHACTR2P1, CYP3A5, ERVW-1, CFL1P3, PIK3C2G, FIGNL1, ARHGEF12, KIAA1328, AC109631.1, RPS20P14, RP11-324H7.1, BLTP1, MTND4P19, RP11-712B9.6, RGPD6, RP11-177N22.2, LIPF, RP11-974F13.5, DISP1, H4C4, RP11-556O9.4,
DUTP7, SMAD2, SLC9D1, DDX6, LIPT1P1, RP11-797J4.1, NDUFB5P2, PSMD10P1, BIRC6, FAM241A, THRB, RP5-916O11.3, AC124914.3, CFLAR, NPM1P26, SZT2, CDY4P, RP11-829H16.5, AKR7L, MARK2P8, ACER2, HECTD4, PRICKLE3, RP11-124L9.2, RP11-345I18.4,
BNIP3P10, DDX17, RP4-593M8.1, QRSL1P3, RP11-767L7.1, RPAP2, RP11-258C19.4, SYNE1, ZBTB8OSP1, MECOM, UBQLN3, RP11-665C16.1, RP1-290F12.3, RP11-674I16.1, GPR52, FNTAP2, RP3-522J7.5, SPINK9, USP17L9P, RP11-1J11.1, NNT, RAB11FIP1P1, ANKRD36C, UTRN, SPTBN1,
COL3A1, DNAJC10, RP1-224A6.8, UTP3, SLC12A2, DAZ4, SOD2, RP11-182I10.2, SLC4A3, RP11-648L3.1, XYLB, SHLD2P2, RP5-1042K10.12, HERC1, RP11-484D2.3, U51561.1, RALGAPA1, PTPN2P2, RP11-239C9.1, MON2, TAS2R46, TSPYL3, BLOC1S6, CHCHD4P5, TYK2,
SLMAP, FUT9, CYP2C58P, PSMA6P1, INO80D, MAPK6P3, BRWD1, FCF1P5, NFAT5, RP11-57K17.1, BNIP3P27, LRBA, AKAP13, FRYL, RPL7L1P2, NOPCHAP1, ARHGEF28, EPG5, FBN1, ITGA1, BTAF1, MIPOL1, ANKMY1, AC073850.6, RP11-345P4.6,
GS1-165B14.2, MTCO1P8, RP11-731D1.1, RP11-767L7.2, RP5-1049G16.4, NKTR, RP1-315G1.1, TOR1AIP2, ZBED6, GNA12, RP11-677M14.6, FARP1, UNC80, TXNIP, RP11-330C7.3, ZNF607, DOP1A, FRK, RP11-206L10.8, SULT1B1, OGT, AC104058.1, RP11-305M3.2, PHC3, BNIP3P42,
RP11-160A9.3, NRIP1, RASEF, RP11-98J23.1, NF1, RP11-201O14.1, SUMO2P14, BNIP3P24, IL6ST, SLC2A3P2, RP11-263K4.1, ACOT11, RP11-95I19.1, WASF1P1, IL19, SETP10, AGKP1, KYNU, PPP1R14B, ZNF445, GREM1, RP11-384A12.1, METTL21AP1, KRABD2, MYORG,
BNIP3P26, LIFR, NRBF2P5, OSTCP8, CTD-2540L5.9, SUMO2P8, AC121251.1, COP1, USP9X, ATP6V1G1P6, PLLP, LYST, DAZ1, RP11-5N19.3, RP11-144O23.8, NDE1P2, RP11-123N4.4, TXLNGY, RP11-320P11.1, OR7A19P, UBE2V2P4, RALGAPA2, NDFIP1P1, AC097721.1, MTND3P2,
H4C6, PDGFRA, RP11-333E13.2, XRN1, MAP3K3, BNIP3P25, AL590762.10, HMGN1P2, ADAM32, SLC9A1, RP4-614C10.1, VPS13A, BNIP3P40, DMD, RP11-39E3.5, EXOC4, PDF, COX5BP3, KRT18P57, CPNE5, PTP4A1P3, CYCSP38, FREM2, IL5, PANK3
